NONHSAG039880
Homo sapiens, miEAA, NPInter precursor

microRNAs (2):
- hsa-mir-181c
- hsa-mir-181d
